TOP1 (DNA topoisomerase I)
Homo sapiens, ChIP-Atlas target genes

Method: ChIP-seq peaks within 1 kb of the transcription start site, averaged over public experiments; at most 1,000 genes are listed

Genes ranked by mean peak score (1000):
MTRNR2L2, MTRNR2L8, TOP1, ADI1, PGK1, KHDRBS1, CCN2, RGPD2, RGPD1, RTEL1, SOX10, PHF12, WDR74, C10orf88, HEMK2, SNX16, ANKRD26, KIFAP3, DNAJB4, C19orf12, EID2B, NBPF1, SAMHD1, CHMP7, STK32C,
CHD1, PABIR1, SLC2A11, LRRC27, MTRNR2L9, PEX3, ADAT2, CCN1, JMJD1C, SAYSD1, MAPKAP1, PPME1, C2CD3, FUBP1, DYRK4, KLHL27, TAOK2, UQCRC1, MTCH2, SINHCAF, NCOA7, ANTXR2, ZNF391, AHCYL1, UBN2,
THOC3, RANBP3, POLDIP3, CNTRL, SCGB2B2, H2BC26, H2AC25, DUSP18, RASGRP3, YJU2, USP17L5, USP17L30, USP17L29, USP17L28, USP17L27, USP17L26, USP17L25, USP17L24, POT1, APBA1, HLA-E, PAXBP1, SMIM5, FAM222B, DPYD,
SYNGR4, SSBP1, BSDC1, PUM2, KDM8, GOPC, RTN3, TRIM28, P4HA1, SAFB2, SAFB, FLOT1, PHACTR4, SLC2A5, ERMP1, RAB18, CMPK2, CSNK1E, IFI6, ANKRD46, ZNF286A, TRIM21, PARP2, PTPRE, BTRC,
MRPS16, MED12L, ARLN, KANK1, PPP6R1, NFE2, GARNL3, STARD13, CYP3A5, SORT1, TIMELESS, DAAM1, PRMT2, EIF4EBP3, LRRTM3, RBM45, CTSL, PLK2, PDE7B, MAZ, ZBBX, HEATR5B, GPATCH11, MACIR, TMED4,
SMU1, RPL29, KCNIP3, PHF14, LRRIQ3, FPGT-TNNI3K, FPGT, CTH, TBCE, TMCC1, SPRTN, EXOC8, RGS4, RAVER2, NCK1, TBL2, DISP1, ABCF3, PRAME, RFFL, OAS1, MTFR1, TRIM37, RAB37, ELMO1,
BIRC7, TMEM126B, DLG2, SPECC1, TRPV6, MTRNR2L10, GIPC2, LRP10, RUFY3, DYNLT4, RNF135, CYP4F11, ABCA7, ZNF609, PON2, ZNF675, TFPI, SLC10A7, GALK2, SLC2A4, SUOX, DEF6, ATP6V0E2, SLC1A3, RNASEL,
SENP8, POLG2, PDE4D, MYO9A, CYP4B1, JAKMIP3, TMPRSS11F, FGD4, XKR9, LACTB2, ABR, PCTP, THBS1, ZNF138, SKIC3, CALCRL, IL11RA, RABIF, HEATR1, LMNTD1, FAM86B2, GH1, NFKB2, MC3R, EIF2B3,
CCR7, KCNIP2, IFI44, S100A8, MRPL44, KLRC4-KLRK1, KLRC4, COMMD2, IQCB1, HACE1, EAF2, NCEH1, DLX3, RBBP8NL, ZNF638, YARS2, TTC39C, TMPRSS7, YIPF5, TAMM41, RPL27, PLEKHG5, KCTD16, CASP7, ATXN7L3B,
PCDH15, HRCT1, CCSER2, TAF3, FOXP1, DNAH9, ASCC2, KICS2, ZNF85, OSGIN1, CC2D2A, KLHL20, ANKRD36C, PSD, FBXL15, ZNF799, RSL24D1, SCN2A, DYNC1I1, CTXN2, ASNSD1, ASDURF, TSTD3P, SLC25A24, SEC24D,
NRL, DCAF11, CDON, ZNF564, TSPAN12, PGCKA1, BTBD10, NEBL, RNF19A, HSD17B11, MAP3K6, ABCF2, TM4SF1, FGFBP3, CC2D2B, ATP5MC2, PHACTR2, DNASE2, CREM, WDR11, NKAIN2, FHIP1B, ASNS, STARD6, EPHX1,
C18orf54, ANKRD35, ZNF557, PLEKHG6, H4C11, ZNF471, SNX4, NUDCD1, HSPA13, FAM86B1, USO1, GNAI2, ETFA, MFN1, GRB7, NEK7, CDC25C, TMEM144, SLC38A9, CHN2, RUFY4, PRKAB2, NME1-NME2, NME1, NEK8,
CHD1L, CD80, LNPK, HNRNPH1, GOSR2, SLC26A1, CORO2A, SHC1, PLXNA3, PCBP3, MRNIP, ZNF846, TFDP2, DIRAS2, CHURC1-FNTB, CHURC1, TMCC2, SEMA4B, NHSL1, CRYBG1, ANKRD1, SPTLC3, DTX2, ZNF667, CREB3,
CCDC7, ZNHIT6, RGS12, AKR1C3, MXI1, MTUS1, DEFB132, APC, PPIP5K1, TAF5, IFT172, SPATA1, SEMA5B, GNG5, TMEM129, TACC3, EVPL, TLL2, RTN4RL1, RBM12B, ZNF107, PRDM1, CLEC12B, BAZ2A, TIA1,
PKIB, KCNN3, ZNF441, ZNF440, TUBD1, RPS6KB1, RNF224, TBC1D32, MAP2K1, TRAPPC2L, TMEM59, TBC1D31, NUP210L, GAR1, GALNS, FCHO2, BRIP1, TMEM63A, SLC25A21, POM121L2, CAPRIN2, SLC22A17, TTC23L, COX16, CAMLG,
PPHLN1, BIRC2, TBC1D5, LMNB2, IL20, H4C12, CCDC12, ANKRD18A, MAP2K5, BLTP2, AKAP9, TLR6, TLR1, SH2D3C, EEF2KMT, EEF1AKMT4-ECE2, EEF1AKMT4, ATP10D, ALG3, SYNPO2, SMTN, DCK, CXCL8, P3H1, GAPDHS,
FAM13C, SYBU, FAM13A, TTYH2, CDCP2, BLNK, HLA-DMA, ZNF691, OGA, KANSL1, GPD1, FNDC3B, CCDC171, BRMS1L, H1-2, CDC5L, ARHGAP24, ACY1, ABCD4, VPS39, FIZ1, CSE1L, INTS10, GPLD1, FGL2,
EPHA5, CAB39L, ARHGEF35, ZNF66, STOML1, SIRT4, PML, PCDHB2, FMO4, VWC2L, TTC39B, OS9, NEUROD4, TOGARAM1, SORBS3, SDHAF4, KLHL28, HAUS5, ZNF700, PEBP4, METTL17, IRF9, ZKSCAN3, UTP6, USP17L18,
USP17L11, TRIOBP, ZNF600, TNFRSF10B, SCARA5, LMBR1, GPR63, FITM2, SFRP4, PCDH1, PA2G4, IGSF11, HYCC1, LAMB3, ING3, EPN1, CPNE4, UBAP2L, PPARGC1B, NDUFA12, LTAP1, USP53, POLR1F, PGLYRP2, ACTA2,
SYNE4, RILP, DDO, CHST8, AQP4, UNC13D, VCPIP1, PRELP, MED11, IFT46, IFIT3, DHX37, CLEC18A, C8orf44-SGK3, BCL2L14, ZSCAN5A, RAD21, PLEKHG2, ATP6V0E1, THOP1, SLC10A5, AHCYL2, TCTN1, SCG3, PFKM,
MUCL1, H4C15, H4C14, BTBD8, ZNF607, SMC2, PDK2, MRS2, TSPAN17, ST6GALNAC1, PCDHGC3, CREB5, CEP97, ARF1, SEPTIN9, PWWP2A, ABI3BP, UBA52, SFR1, PITPNM1, OPA1, NTPCR, COX18, C1orf116, PNRC1,
P3H2, NYAP2, INPP5K, BCHE, ANAPC15, ACBD7, SRR, SMG6, RABGAP1, PCDHGB1, HERC6, SPIDR, RSAD2, RNF144B, ECSIT, C15orf40, ZNF845, ZNF658, TLE2, TAF7, SNX14, PLS1, NT5C2, EIF4EBP2, BCAS1,
ANKRD36, PDE4DIP, MPP4, DCAF1, AKR1C1, SELENOT, RNF125, TAP2, POLD1, KRTAP3-1, HYKK, ARHGAP18, ADGRL2, SEMA6C, NRG4, KCNE4, DYNLRB1, DNAJA3, ACSM3, TTC21B, PIGK, CPSF6, STRN3, SLC71A2, LPP,
FAF1, CYTH1, AP4S1, ZMAT2, TRIM29, SS18L2, SMPDL3B, MTARC2, KCNA2, ERCC6L2, B2M, NSG2, NDUFA8, MORN5, KIF1C, INCA1, SLC30A10, SLC12A6, SERPINB5, POLR3B, PDE1A, PCDH9, ZNF212, RAD54B, GM2A,
FSBP, DNASE1L3, CABCOCO1, CA13, WFDC10A, RNF223, NDUFA5, GSTA4, GIMAP2, GABPB2, C9orf40, ARHGAP27, PCBP2, MAEA, IL17RD, DPY19L4, TLR10, SLC18B1, OTOR, ICE2, FRRS1, DDX4, ZBTB20, STN1, SCP2,
SBNO1, PTPN6, GGTA1, FRK, EHBP1, EFR3B, CYP2J2, TTC39A, MLF2, ZYX, ZNF250, SLF1, NEDD9, MCM9, KIAA0825, IFIT1, HINT1, GDF5, CNP, CFLAR, BORCS7, XPR1, UGT2B10, SMIM28, RPLP0,
RETSAT, NOL11, KIF3A, GNA14, FOXB2, ERMN, BCAS4, ZNF566, ZNF260, SSB, SLITRK6, PRRG1, MOSPD3, ADAMTS15, THG1L, RABGAP1L, NUFIP2, NBPF15, MAD2L1BP, GTPBP2, TYW3, NDUFS5, MRPS24, MIMS2, EPHA6,
CRYZ, CLDN12, NARS2, ABRAXAS1, USP54, TMX1, TAX1BP3, PTGER4, MYLK3, LOC644090, LAMB2, H4C3, FOCAD, EMC6, TMEM265, TAFA2, CDC20B, ZNF354B, LRP1, ITGB6, HSD3B1, GOLGA7, FAM107B, ATP6V1F, TMEM184A,
PROCR, MRPL17, CFAP90, AREG, SLC39A11, JAKMIP1, IER3, HBP1, EBNA1BP2, CLDND1, CFAP57, BCL2L13, ADD3, UNC5B, NUP107, KLK10, CFAP418, ARHGAP32, SRI, RAET1L, INPP5B, GPSM3, FBXL12, EMB, DHRS7,
CFAP54, CCDC149, TRIP4, RAB30, DNM2, DARS2, CENPL, CALD1, RNF41, MPZL2, MARCHF3, ISG15, GOLGA1, COPS4, ZNF44, TEP1, SLC29A3, PDE11A, GNPDA1, STX18, RIMS1, MYORG, FANCF, DDX60L, CDKN2B,
ZNF414, TMOD3, RFC5, MKRN2, HTR1A, GLRX, BNIP3L, TSKU, PIK3IP1, ACADVL, RNF43, PLRG1, DKKL1, CNTROB, CHMP4C, C1orf210, BEST3, TMX3, NRSN1, LRRD1, IFIT5, DELE1, CCDC102B, ZFAND2B, SIAH2,
PBX1, NME8, MED7, FANK1, NASP, MYH7B, MOK, GSS, RNF220, PTPN12, PFDN1, PALMD, MYBPHL, JAGN1, ZNG1E, ZNG1C, ABCD2, ZNF701, ZNF484, WFDC10B, RPS23, MTHFD2L, ISG20, FAAP20, DFFB,
BPGM, ATP6AP1L, ZNF385B, TSPAN14, HDGFL2, ERV3-1-ZNF117, ERV3-1, CKS1B, ACACA, NOTCH2NLC, COL1A1, ACTL10, SLC15A2, PSMB6, POGLUT3, LIPA, KITLG, INSYN2B, ELF5, METTL13, DTWD2, CBFA2T2, WBP11, USP40, TMEM14C,
PPP1R11, OXR1, LURAP1L, C12orf60, VEPH1, TPH2, SLC30A4, PUS7, NUDT4B, MYO1D, IQGAP1, CSK, C10orf143, STK17A, ST20-MTHFS, SFT2D3, S100A4, PPP1R3D, NUDT16, MAN2C1, LIMK2, ICAM2, GAGE7, GAGE6, GAGE5,
GAGE4, GAGE12I, GAGE12F, GAGE12B, FAM217B, ARSK, SORBS1, RBMXL1, RALGAPB, KYAT3, ZNF764, TCAF2, SYNJ1, JUN, HIC1, BTBD19, ZNF7, WDSUB1, SAMD9, LRRC57, HAUS2, EFR3A, COQ8A, CERS5, ATF7IP,
ZNF341, ZNF22, TESK1, SNAPC5, SELL, NEK4, IFT74, IFIH1, GTF2H2C, GCA, BMPR1B, ATR, TRDMT1, SRPRB, FKBP8, C10orf105, ACSF2, NEDD4, MB, ADRM1, ACAP2, ZNF20, SYNRG, PINX1, PARS2,
MRPL40, GNB4, ARHGAP19, ACTR1A, ZFP37, UTP23, UCHL5, TUFM, SH2B1, RO60, PRORP, PPP2R3C, PDCD6IP, MTHFR, GCH1, FIGLA, ERP27, CD63, ZNF28, TMEM209, RGL1, PFDN5, GRAMD1A, DAPP1, CCNC,
B4GALT4, ASPH, ALPK1, AGTPBP1, YAP1, SYCE3, SNAP47, SETDB2, LIX1L, IFIT2, GTPBP8, ZNF717, RINT1, PHLDB2, NUPR1, B3GALT1, WDR20, RND3, HSP90AA1, CABP1, ACIN1, ZWINT, TNKS, SPR, SLC26A7,
PIGC, LRIG2, PRPF8, MAK16, DNAJC9, ZNF273, OCIAD2, INTS8, GH2, ACVR1, RNPC3, ADK, UGT2B15, RCOR3, MBNL1, LRIF1, FRMPD1, ZNF511, TUBGCP2, STYX, RHBDL2, EDN2, ZNF254, PPP1R12B, RUMY3,
CD300LG, ZFP64, MBNL2, KIF2A, C4orf33, TSPEAR, PLK3, KIZ, HIGD2B, BBS4, ZNF426, TMED1, SLC25A16, NABP2, AMZ2, MIS18A, COQ3, BCKDHB, ABCB8, ZNF670, ZNF575, TMIGD1, RWDD1, HBEGF, FDFT1
